Organism: Homo sapiens
Source: DisGeNET, all sources
Class: Disease or Syndrome

Score 0.3 or more (4):
TSPO, MAOA, NOS1, ABCB4

Score 0.1 to 0.3 (1):
TNFRSF1A

Score below 0.1, mostly text-mined (75):
ALB, TNF, BMAL2, HFE, ABCB11, HLA-DRB1, AFP, ABCD1, IGF1, IL6, NFE2L2, SERPINA1, PPP6R2, PNPLA3, AVP, AVPR2, CCR5, CRP, CYP1B1, CYP2C19, NQO1, SLC26A3, EXT1, F2, FGL1,
GABPA, GGT1, GHR, GPT, HABP2, HLA-DQB1, HMGB1, HPS1, IFNA2, IL1B, IL1RN, IL10, JAK2, KRT8, KRT18, LCN2, MMP7, MPI, MTHFR, OPRD1, PTH, PTX3, CCL3L1, SLC25A1, SST,
TGFB1, TGFBR1, THBD, THPO, TLR4, AP3B1, NMI, ARHGEF1, NR1H4, ABCC4, MAN1B1, SLC17A5, BSCL2, IL22, WDR11, HAMP, TIPE2, IL23R, PCSK9, IFNL3, BTBD8, GGTLC5P, GGTLC3, GGT2P, GGTLC4P

Disease: End Stage Liver Disease
UMLS: C0745744
